Transcription factor: SALL4 (spalt like transcription factor 4)
Organism: Homo sapiens
Source: TFLink, small- and large-scale evidence

Targets (1584):
ZSWIM3, NSL1, XRCC2, MPND, NAIF1, CHPF, PET100, GPN3, SORBS2, BCKDHB, DPPA4, TCF12, MCMBP, SCAF11, CCDC77, CDK4, RGS5, SHARPIN, MYH9, GFI1B, METTL15, WDPCP, DDI2, TCF4, ANAPC2,
GBF1, WBP2, MARS1, CASKIN2, POT1, NR2C1, ARID2, PARP1, SLC49A4, RHOF, MEIS2, MEA1, ULK1, FBXO36, LRATD2, FOXA3, USF3, AP2S1, RAB4B, ZHX1-C8orf76, C19orf38, GATAD2B, FAM135A, GPRC5B, RFX1,
RPL4, MDC1, TLE6, TRIP10, ORMDL2, ENSA, CDC42SE1, CYTH2, HIF1A, TNRC6B, ACADSB, WDCP, RSBN1, SMIM14, PEX16, DNAJC30, UTP3, EEF1A1, PTPN23, DDX23, MRPL57, RAD18, SPRTN, PEX19, MON2,
TXNRD2, TRAM1, ZFTRAF1, HOXC13, RNF130, RANBP6, PHF21A, SALL4, PPP3CB, SYMPK, RIC8B, GPR108, LSS, UBQLN4, CERT1, STARD9, LATS1, GATB, KDM5C, KAT7, TUBB4B, DDA1, FXR2, RNF34, EFHC1,
STK17A, BIRC5, RAB40B, SMAD3, AGPAT1, FBH1, LIAT1, MTMR12, ACCS, PJVK, DICER1, HNRNPUL1, HNRNPA1, TMEM160, MDH2, FDFT1, PPM1B, BSDC1, PRR16, SULF1, RBM39, FAM117A, NAMPT, USP3, PRR13,
ARFIP1, FAF2, SMIM10L2B, SNX1, RPS19, CUEDC2, CRTC1, SOD2, ENOPH1, PHF12, SLC25A42, UVSSA, UBP1, SAP30, FOXJ3, H2BC14, ATL3, RINL, KDM4B, PPP5C, HMBOX1, MIA2, GABRB3, TMCC1, PAIP2B,
ZNF224, RAD51B, CALCOCO1, ZNF527, SLCO5A1, MDM4, PSAT1, AKTIP, FRAT2, QTGAL, SEC23IP, DNM2, CHP1, ZCCHC24, TCAF1, TICRR, MTHFD1, GMPPA, BNIP3, ARL3, TTBK2, SYNGR4, LSM4, MYADM, PHLPP1,
CDC5L, NUDT16, PI4K2A, ZNF321P, RTN2, ABHD11, RPL10A, DCAF1, ZNF112, TSEN54, CHMP5, ATP5F1B, PRADC1, NCBP1, C4orf46, AK2, DRC3, EXOC8, TBC1D9, CALM3, NUP42, TMEM70, ATPAF2, CANX, EIF2AK3,
ESCO2, HSD11B1L, LAMB1, SUGP1, POLR3G, AGBL5, IFT54, DHX40, EGLN3, SEL1L, GLRX5, SUSD6, CDC42, CFAP20, PGAM1, SERTAD2, PRDM10, TDP2, RRP12, GTPBP1, EZR, ZCWPW2, EMD, E2F6, CAMTA1,
STX17, EIF4E3, SIRT4, PSMA3, SLC25A26, USP37, CAPZA2, SNX8, SPG7, PANK2, GOLGB1, ELL, FOXN2, ADCK5, PRMT5, JUP, SP2, TSACC, RMP64, FGFR2, CRIPAK, KLF6, TMED7, NFX1, ZKSCAN2,
FLAD1, DCAF11, ZNF177, ZNF888, ATP5MC1, ZNF689, ACSL1, TRAV6, TAOK3, EIF2B1, PHTF2, RAP2B, HSBP1, NLK, STX1A, UBR2, POLR2E, FBXL19, TMEM127, ITSN1, COPS7B, CENPX, MEGF8, EPHA7, STAT2,
NKIRAS1, HBS1L, LRRTM3, ZFYVE19, CDK5RAP3, RAB6A, TOR1AIP1, SLC4A2, SKA3, AKAP11, PLBD2, RBM15, DNAJC11, PGRMC2, CCT3, IFIT3, MGRN1, PRKACA, TIMM9, IL23A, BCL7C, TAOK2, PRPF31, SCAF1, ERAP1,
PHF23, OSBPL1A, FGFRL1, ZNF225, HINFP, KCTD13, DHX34, INPP5A, KIZ, PPP6R1, HUS1, TRMT1L, UBE2B, RAB5C, ZNF576, EMC7, NAA35, WIPI1, BLOC1S5-TXNDC5, TAX1BP3, ELL2, HSP90B1, RBPJ, ARPC5, H2AC11,
AP4B1, RACGAP1, FBXL12, ANKHD1-EIF4EBP3, CACTIN, FZR1, IREB2, OCIAD1, MAGI1, LMAN2, CPNE3, EIF4A3, IFT81, CDKN2D, ZNF280C, TMEM69, EFCAB6, PRR4, ATOH1, CHRAC1, ZNF77, HAUS3, NDUFV1, RSU1, MYL5,
ZNF692, SCNM1, ETV5, SACM1L, WIPI2, CHMP4B, ALDH6A1, INTS9, HECW1, C1D, TRA2B, CFAP119, ATP11B, SMIM10L2A, MXD1, CEP89, AUTS2, TJP2, TESK2, C6orf89, TMCO1, CYB5R5, RBPMS, ADGRL2, PMEL,
HMGCS1, DOP1B, GPBP1, MVD, C2CD2, NGLY1, LAMTOR2, EIF3D, RAD9B, FBXO11, ABCC5, RASAL2, NAPB, OSR2, TCERG1, PPRC1, RSPRY1, RBMXL1, TMCC3, ZFP91, H2BC4, LDLRAD3, PHB2, RNF6, BTF3,
VPS28, CDKL3, SDHB, LENG1, ATP5ME, SPSB3, H2AC6, DOCK4, ERN1, ZMYND8, MAF1, MADCAM1, EIF2S1, SFPQ, CCDC86, CALR3, ATF3, BANP, LRP6, RCOR3, PAOX, GABPB2, DMXL2, TRIB1, CYP51A1,
PIAS4, KCTD2, TAS2R14, SUMF2, VPS29, C19orf73, TMEM198, RNF40, PRXL2B, ATP5PD, CLTC, PFKFB2, QRICH1, PDE6D, TP53BP1, BBX, ISCU, ZNF764, CP, POLH, KIF2A, ACAD8, DZANK1, RANBP1, GPATCH11,
AP1G1, SRSF1, KCNAB2, EDRF1, PDIA5, CEP350, PTPN4, SLC38A12, ABCA7, OCA2, ZNF616, CNOT3, XRCC5, SGTA, SIVA1, DBP, KLLN, PHLDB2, CDC50A, RNF19A, AAMP, CCDC174, MPHOSPH9, MAN1B1, MTG1,
CCDC150, CCDC88C, NFE2L1, CEP95, TMEM263, EP400P1, COPG1, LINS1, CIC, LEPR, G3BP2, BAG1, SLC7A11, ZSWIM6, MCOLN1, MTF2, ERO1B, DCLK1, EXOSC5, LIX1, PTDSS2, SPRED1, POFUT2, ZNF419, TMEM60,
ABCB8, TOMM40, PPP1CC, TDRKH, WDR81, LRRC27, YOD1, CCSER2, GNL1, PCNX3, PPP2R3A, NFKBIB, ULK2, PPP4R3B, MRPL14, SSR3, BTRC, HSP90AB1, RERGL, OXSM, ZNF337, RAP2A, AK7, STYX, NUAK1,
FBXO24, HOXD8, CHCHD3, USP36, POLDIP3, TRAPPC9, ATP6V1D, AKAP10, TMEM115, TCF3, ACTN4, TDP1, C15orf40, TENT5C, ZFYVE26, TRIM71, SLC35B3, ANKRD30A, SYPL1, CCNG1, TOMM34, ENY2, PRKN, POU2F1, UNC79,
DLEU1, ZNF292, GOLGA5, ZNF555, KHDRBS1, DGLUCY, OSBPL10, IFT27, AFTPH, CNKSR3, KLHL26, EPS15L1, SELENOK, MYO10, TIAM2, PRCC, GTF2H3, EMC6, PPM1K, LUC7L2, OGA, RPS6KB2, BUD23, RNF5, IVD,
SNX12, PCGF3, TMEM41B, SEPTIN9, SFXN2, R3HDM2, FAAP24, ARHGAP26, LAMP1, PHF20L1, RPL8, SLC3A2, ATF4, PDE2A, UGGT2, ELMO1, ABI1, RPRD1A, HIP1, VPS37D, SSR1, H3-3A, PPWD1, NUDCD1, SKA2,
SRP19, KDM2A, TULP3, INTS4, ZNF286A, ERCC6L2, IZUMO4, ZC3H3, TENM2, MIS18A, TBC1D17, ARFGAP3, TNFAIP1, CENPU, MTR, MAU2, SEC31A, SLC19A2, SELENOP, PGM2L1, FAM220A, PEAK1, ACLY, NQO2, RND2,
CNPY3, IFT80, NOB1, KHSRP, RBM12B, MORF4L2, SIRT2, STRIP1, RAB1A, FILIP1, SLFN12, AGFG2, RBM15B, PDE7A, ZC3H14, RANBP2, TSSC4, SPC25, HDAC9, CCNG2, KMT2A, TIPIN, CLEC16A, CHCHD4, TPM1,
TICAM2, ZNF256, EFCAB13, KHK, RPL27, DCAF13, MTRFR, ZNF451, HNRNPL, PIGF, UHRF2, BCL3, ZHX1, TMEM143, ZBTB7A, STARD5, DPYSL3, POU5F1, CALD1, PDE12, CENPQ, SRRT, SMC4, ARF3, RSRP1,
RNF111, ELP3, GID8, KDM4A, ANGPT1, KLF10, TAF12, NCOA4, HP1BP3, MOBP, HMG20A, ATP6V1C1, UBC, SLC7A6OS, ZDHHC5, HOXA9, ODC1, FRMD5, HBP1, VCF1, LACTB2, EHD1, HSPE1-MOB4, CASC3, COPB2,
TFAP2A, ACTN3, PPP2R5E, ISOC2, SFI1, CHMP7, IMP3, ING1, CENPK, IBTK, PLEKHB2, POLN, TIPARP, ADPGK, RPS11, CFAP251, PEMT, OSER1, NAPA, CDC16, MICOS13, METTL2B, PARD3, ISLR2, ABHD2,
KIF18A, MYO1B, HELB, RABEP1, HESX1, STXBP3, ZFP91-CNTF, WAPL, CHST12, MOV10, ST3GAL1, XPO7, PAN3, ZNF106, MTCH2, TRIP12, STRN, CDCA2, ARSK, PSMD5, TXNDC9, NEK3, SH2B1, MMD, RPL36,
UBIAD1, SREBF2, SREBF1, PPP1R12B, GPAA1, ERGIC2, MIEF1, TTI2, MAD1L1, CDK2AP2, ELMO2, ZWILCH, TOP2A, OBSL1, AIMP2, ZNF709, CALU, ZDHHC24, RAB4A, NTAQ1, PSENEN, UBE2Q1, MARS2, ZCCHC7, TFPT,
ITGB8, LRRC28, GTF3C2, MORC3, MGMT, OGT, TASOR2, TEDC1, SPAG9, PRKRIP1, RXYLT1, HDGF, RRP1, EIF5, MAP2K2, ACTR3, BCL2L2, STK32C, C1orf159, GMCL1, GSPT1, THAP9, RNGTT, HIVEP1, RBSN,
ANKZF1, PPP1R16B, BORCS8, STKLD1, RBM4B, LEPROT, ZZZ3, MTNAP1, NRDE2, G3BP1, TMEM65, C8orf88, ACVR1, MED26, CANT1, NDEL1, NRL, UBR5, PSMD2, GNB2, LRP3, CDK5, INO80B, CCNB2, TRAF2,
ASXL1, BRPF1, TBC1D15, CRYZL1, INPP5F, WDR36, RIDA, DCLRE1B, ERMN, YIF1B, SNRNP70, LYSMD1, LARP4, KANSL2, PPFIA4, KLHL28, NPHP4, SH3GL1, FH, ZFYVE21, MTMR14, PPM1N, CHN2, HDGFL2, OSCP1,
ZNF335, BMAL1, MFF, SLC22A31, STT3A, PAN2, EXPH5, GSPT2, UBE2C, PSIP1, FANCM, RMND1, CBX5, ELF2, ZNF318, DMXL1, VPS51, PLXNC1, EIF4A1, SUPT5H, ZNF277, PNRC1, ZMIZ1, CEP83, TTLL7,
UBE2D2, WHAMM, TIMCC, CENPF, PLAC9, EIF4ENIF1, NOLC1, PPFIA3, TMEM79, SPAG7, MYO5C, GATAD2A, GRK4, SURF4, TMEM52, NPTN, MRTFA, ZFYVE27, CTNND2, HHAT, CLASP1, STX2, LINC02693, RPL26, BRWD1,
HLTF, LSM14A, PLCD1, MRPS16, BLOC1S5, ZW10, ATXN2, AP3S2, LDB2, ZNF564, CNOT1, TOGARAM1, PPCDC, HSPE1, CEP295, ASB7, SLC39A3, RBM25, POGZ, FOXP1, NELFB, TOM1L2, EBNA1BP2, CEMP1, CAV1,
TOLLIP, NEMP1, CYRIB, RETREG3, NAV2, NUBP2, EDEM1, PRKRA, LRCH4, UBB, OSBPL2, EFCAB11, EPHA6, RYR3, KCTD9, CNOT9, UNC80, DPYSL2, ABHD5, MORC2, PAM, AJUBA, TUBA1B, PJA2, GLO1,
TCEANC2, TUBGCP5, RNF43, ZCCHC8, NOP14, FAM216A, LPXN, NCAPG, MBTPS1, JAG1, BCKDHA, NUP93, SLC25A25, PRDX1, RFLNA, TNRC6C, PMS2, PFN2, GABPB1, BTBD10, MOB3A, ZNF184, PRH1, CBX1, DAAM1,
LARS1, PKM, ZNF816, TSPAN31, TUBD1, FANCA, ANKRD11, PPARD, GBA1, DNLZ, KREMEN1, TXNIP, PUM2, ABLIM2, KIAA0319L, CIAO1, CETN3, NIPA2, SMC1B, SHKBP1, FASTKD1, RNPC3, MT-ATP6, PCYOX1, PPTC7,
TFCP2, RAC1, TMEM38A, DEDD2, KIAA0586, RAB3A, HSPA8, INO80B-WBP1, THYN1, TSC22D1, UFSP1, UQCRC1, ARID4A, CIAO2A, PRMT7, PPAT, UBE2I, COL18A1, CALM2, DEDD, PA2G4, ETV4, VMP1, ARMH4, MAFK,
ERI1, MT-CO3, PPP2R5B, MYL11, CALM1, LIN37, MYPOP, AIRIM, SMNDC1, TUBG1, EIF2B3, COTL1, CCDC92, NANP, ZNF473, CCHCR1, SNRPC, SLU7, SETD5, PUF60, EML4, CLTCL1, ARRDC4, RECQL, DDX27,
KPNA5, SERTAD3, TMEM14C, HMGCR, RPL24, CNNM2, TXNDC11, E2F3, NUP153, PTEN, FRA10AC1, AFP, NCDN, DSN1, EXOC5, ABCA3, PDP2, CHD9, RIBC2, CHTOP, PEX10, CISD1, ANKFY1, HMG20B, PARP10,
HDAC4, USP2, AVPI1, MIGA2, SPAST, TASOR, CHAF1A, VRK1, KCTD10, TTC23, PROSER3, PSME3IP1, C19orf44, DHDDS, HDLBP, PTTG1IP, DARS2, RAPGEF2, RAI14, STYXL1, RBM42, GNAI2, SP4, ZNF821, MAP3K11,
GRB2, WTAP, ATG9A, ZNF3, SOX5, REST, MACROD2, TCF19, XKR9, FDXR, C22orf39, SLC35F5, LTBP4, TPCN1, HEXIM1, ZNF664, ACOX3, PUM1, LSM14B, ACTL6A, TOB2, TCF7L2, ETFDH, FGFR3, HEATR5B,
ABCF3, MMUT, SECISBP2, CCT7, UBE2D3, EML1, TNC, IPMK, AP5M1, IQGAP1, EVI5, PPP5D1P, EXD1, PITX2, SEC62, ACOT13, HSP90AA1, PNKD, POLA2, PCMTD1, RPS26, DUS3L, LMCD1, EMG1, DCPH1,
RAB5B, TMEM209, RELL1, SDE2, EGLN2, DIDO1, TSLIG3A, GTF2I, PIPOX, MLLT1, AASS, RMDN1, FOXK2, NAT9, UTP11, RFXANK, ATXN1L, ZBED11, MRPL37, ATAD2, OSBPL9, POLK, MRPL24, DESI2, SND1,
PRR3, FAM169A, AKAP8L, DCUN1D4, CCAR2, ZNF808, DISC1, TMEM208, TRMT44, ANK2, DXO, OSBP, ZSCAN10, PACRG, WDR20, RPH3A, TTC21B, SIRAL2, KLHDC3, MRPL55, MTMR4, PHIP, PALS2, XRCC3, ZNF141,
TBC1D10B, CCT8, RBM27, TGIF1, NXN, TMEM59, GPC1, LAMTOR3, NR3C2, KBTBD7, USP30, MFAP3L, RNF227, WHR1, KYAT3, RPS6KB1, ADIPOR1, TMEM14B, PCCA, RAP1A, NCOA2, PGP, GGA3, ANP32E, PDK1,
APOLD1, MDH1, GOLT1B, FOXK1, DDX5, ERRFI1, EIF5B, CCDC88A, VIRMA, RPL27A, XAB2, RXRB, MRPS31, GFPT2, RBX1, SRFBP1, VHL, DRC10, KMT5B, DNAJB12, ZNF140, H2AC14, AMZ2, FAM76A, PLS1,
PRR14L, CRLS1, SMPD1, ZEB1, PTPRS, POP1, DGKQ, ZNF559, PAFAH2, DHX32, RANBP3, GZF1, CARNMT1, AZI2, DUSP6, HNRNPC, PAXBP1, SUMF1, C2orf42, SSNA1, LRIG1, CAMK2G, HSPD1, TMEM63B, FRYL,
ZNF285, SLC41A3, TRMT2A, EIF3E, CMC1, U2AF1L4, DCAF16, ZC3H6, PLD6, CRIPT, BACH2, TMEM43, TOB1, RPLP0, DDX19B, SMARCA4, H2BC5, CDH1, COPS6, LARP7, RSL24D1, DCAF7, EVL, VPS26A, KDM3A,
RNF126, PAM16, SAMD4A, CAND1, RPIA, FKBP3, RPL15, ZNF611, GABARAP, SCAF4, CDC6, CEP131, COX11, STAP2, ZFP14, SDR39U1, PCED1B, PFKFB4, EHF, FBXO46, DLD, HSPB6, SARAF, ZNF687, ZNF83,
TAF5, ZFR2, PPP1CA, DDX39A, ASDURF, DNAJB5, CDIP1, DET1, PPP4R4, KLHL24, HOMEZ, RRM2B, FBXL9P, NME2, ZMYM4, SF3B1, NOC3L, B3GALNT2, HEXIM2, AKT1S1, GOT2, NFATC2IP, PIERCE2, ZNF7, CERS5,
ARHGEF12, ORMDL3, ASPH, STIP1, IKZF5, POLG2, XPO5, RTF1, RNH1, HIRA, ITPRID1, IST1, GPBP1L1, EZH1, LSG1, STK25, YJU2, SMIM7, P4HB, MATR3, TC2N, LMBR1, ENAH, TMEM18, PIM1,
ZNF219, MEF2B, VAPB, ATXN2L, MAZ, LRRTM4, CITED4, H2AZ2, RNF181, AP2M1, PELI1, ZNF526, FOXRED2, ZNF25, TUBGCP3, ZBTB38, SLC11A2, NOL7, CLP1, LOC730098, NDUFAF4, CDK12, KATNB1, AFG3L2, MEPCE,
SACK1D, NUDC, VPS8, IRGQ, TTLL12, MRPL44, NUMB, TMED1, CCNE2, CER1, LIN52, LEO1, HEY2, GRINA, SEL1L2, GSR, ZNF37A, GINM1, LETM1, TRAFD1, BRD2, ANKRD16, VWA8, TMEM218, SARNP,
KANSL3, FDPS, HSPBAP1, CCPG1, CPAP, GRPEL1, SLC17A7, BCL2L1, CENPL, PGAP4, SKIC3, COX7A2, NME1, ALG8, SLC39A7, SOX6, STAU1, TRIM22, SLC15A2, TSC1, ZNF280D, SEH1L, SP1, KAZALD1, EIF2S2,
CCNF, KIAA1586, CTNNB1, GID4, OTX1, CDH10, MACIR, HEMK2, SLC15A4, TMEM94, TCFL5, SMG5, SP5, VKORC1L1, ZSWIM4, SUMO1, DENR, HNRNPDL, SRRM5, GPI, C6orf141, ZBTB20, SLC25A32, TMBIM6, NCOA5,
RMDN3, ICMT, TFAP4, ZDHHC14, ODAD4, NPM1, MPV17L2, PPP1R11, PCBP2, CDC37L1, ZNF567, MRPS7, ANKHD1, CCNI, PELP1, ZNF518A, WDR47, RBM47, RFX2, GM2A, NUP107, FMNL3, EVI5L, MEF2A, TEPSIN,
CCDC61, PKNOX1, LRRC45, DNAJC17, MSMO1, ACAD9, IFT20, RAD51AP2, SEC24C, AARS1, USO1, ASNSD1, EHBP1, RPS6KA5, ATF2, BCAS3, ANAPC5, ZNF281, FBXO3, ARF1, NDUFAF8, ATF7IP, PKD1, FBXL3, OTX2,
ZSCAN22, SRSF10, NDUFA5, FGFR1OP2, VCP, GOLGA7, FBXL5, RNF32, GASK1B, RBL1, KHDC4, ASNS, AHCYL2, ATG2A, DNPEP, EIF4A2, PRR11, TATDN3, SH3BP2, INTS13, ACOT8, PGBD4, SEPTIN2, ANK3, ARMH3,
STX18, HIBADH, PSMG4, ALKBH7, ABT1, PRPF39, EBAG9, SYNPO2, CNP, RAB43, RGL1, KDM5A, MIA3, MKRN1, RAB35, SIL1, METTL13, ENPP4, VRK3, ZNF8, TRNAU1AP, FERMT2, SPRYD3, WWC2, ANP32A,
CNOT12, BCO1, SMDT1, ABI2, TUFM, STXBP4, KBTBD6, C1orf74, MAD2L2
